nuclear import signal receptor activity
Canis lupus familiaris, Gene Ontology annotations

Combining with a nuclear import signal (NIS) on a cargo to be transported, to mediate transport of the cargo through the nuclear pore, from the cytoplasm to the nuclear lumen. The cargo can be either a RNA or a protein.

Identifier: GO:0061608
Parent terms: is a nucleocytoplasmic carrier activity
Aspect: molecular function
Evidence codes: IBA biological aspect of ancestor; IEA electronic annotation

Genes annotated directly: enables, IEA (9):
- SNUPN (snurportin 1)
- KPNA4 (karyopherin subunit alpha 4)
- KPNA3 (karyopherin subunit alpha 3)
- A0A8I3N3J2
- KPNB1 (karyopherin subunit beta 1)
- A0A8I3MZE1
- A0A8I3MM34
- A0A8I3NXY6
- KPNA1 (karyopherin subunit alpha 1)

Genes annotated directly: enables, IEA; IBA (5):
- KPNA5 (karyopherin subunit alpha 5)
- KPNA6 (karyopherin subunit alpha 6)
- A0A8I3N554
- LOC119866208 (importin subunit alpha-1-like)
- KPNA7 (karyopherin subunit alpha 7)

Genes annotated directly: enables, IBA; IEA (4):
- HIKESHI (heat shock protein nuclear import factor hikeshi)
- IPO4 (importin 4)
- IPO5 (importin 5)
- IPO9 (importin 9)

Genes annotated directly: enables, IBA (9):
A0A8I3PQB1 IPO11 IPO13 IPO7 IPO8 LOC609753 NUTF2 TNPO2 TNPO3
